SM-AHNMD
Rattus norvegicus, Rat Genome Database disease ontology annotations

Identifier: DOID:4797
Synonyms: systemic mastocytosis with associated clonal haematological non-mast cell lineage disease; systemic mastocytosis with associated clonal, hematologic non-mast-cell lineage disease
Parent terms: is a systemic mastocytosis
Evidence codes: ISO sequence orthology

Genes annotated directly (1):
- Asxl1 (ASXL transcriptional regulator 1): disease progression, ISO PMID:24465546
